MITF-M-regulated melanocyte development
Homo sapiens, Harmonizome dataset Reactome Pathways 2024

Link: https://reactome.org/PathwayBrowser/#/R-HSA-9730414
Set type: pathway
Association: protein-pathway associations from curated pathways
Measurement: association by literature curation

Genes (134):
ACTL6A, SMARCE1, ATP6V0C, AIMP2, BCL7A, TBX2, MC1R, MC5R, SIN3A, MLANA, SS18, CREB1, MYO5A, GMPR, BCL2, RPS6KA1, BCL2A1, ATP6V0B, CDH1, ATP6V1D, SOX2, ID1, SIRT1, ARID1B, WNT3A,
CCND1, ATP6V1H, AIMP1, GPR143, TNRC6B, ATP6V1G1, TFE3, BCL7C, CREBBP, CCNB1, AGO1, GSK3B, LEF1, MC3R, MYRIP, MARS1, MLPH, TNRC6C, SMARCA2, ZIC1, ASAH1, ARID1A, SMARCD1, RAB27A, MC4R,
KIT, DICER1, TYRP1, USF1, EDNRB, AGO4, CDKN2A, TCF7, AKT3, SNAI2, SOX9, MAPK3, TCF7L1, DPF3, MITF, SMARCD3, CDKN1A, SYTL2, AGO3, PLK1, DCT, ALX3, EEF1E1, PAX3, TYR,
ATP6V0A1, TFAP2A, TERT, BIRC7, MAPK1, SMARCA4, ATP6V1E1, SMARCC2, PPARGC1A, KITLG, TFEC, POMC, ATP6V0E2, CTNNB1, BCL7B, AGO2, EDN3, XPO1, RARS1, QARS1, EPRS1, LARS1, DIAPH1, TFEB, SS18L1,
POU3F2, ATP6V0E1, ATP6V1C1, CEACAM1, DARS1, ATP6AP2, TNRC6A, MAPK14, DPF2, SMARCD2, HINT1, ATP6V1B2, SMARCB1, TRPM1, TBX3, MET, SMARCC1, ATP6V1F, IARS1, KARS1, DPF1, IRF4, CDK2, FOXD3, PMEL,
LIG1, HDAC1, AKT2, ATP6V1A, ACTB, MOV10, TCF7L2, SOX10, EDN1
